Organism: Xenopus tropicalis
Source: Gene Ontology annotations
Aspect: biological process
Evidence codes: ISS sequence or structural similarity

Genes annotated directly (1):
- vcp (valosin containing protein): acts upstream of or within, ISS

GO term: cellular response to arsenite ion
Any process that results in a change in state or activity of a cell (in terms of movement, secretion, enzyme production, gene expression, etc.) as a result of an arsenite ion stimulus.
Identifier: GO:1903843
Parent terms: is a cellular response to arsenic-containing substance; is a cellular response to oxygen-containing compound; is a response to arsenite ion
